Pathway: PID_IL8_CXCR2_PATHWAY
Species: Rattus norvegicus
Database: MSigDB C2, Enrichment Map gene sets
Note: members projected from human orthologs

Genes (32):
- Akt1 (AKT serine/threonine kinase 1)
- Arrb1 (arrestin, beta 1)
- Arrb2 (arrestin, beta 2)
- Cbl (Cbl proto-oncogene)
- Cxcr2 (C-X-C motif chemokine receptor 2)
- Dnm1 (dynamin 1)
- Dock2 (dedicator of cytokinesis 2)
- Elmo1 (engulfment and cell motility 1)
- Fgr (FGR proto-oncogene, Src family tyrosine kinase)
- Gna14 (G protein subunit alpha 14)
- Gna15 (G protein subunit alpha 15)
- Gnai2 (G protein subunit alpha i2)
- Gnb1 (G protein subunit beta 1)
- Hck (HCK proto-oncogene, Src family tyrosine kinase)
- Lyn (LYN proto-oncogene, Src family tyrosine kinase)
- Pdpk1 (3-phosphoinositide dependent protein kinase-1)
- Pik3cg (phosphatidylinositol-4,5-bisphosphate 3-kinase, catalytic subunit gamma)
- Pik3r6 (phosphoinositide-3-kinase, regulatory subunit 6)
- Plcb1 (phospholipase C beta 1)
- Plcb2 (phospholipase C, beta 2)
- Plcb3 (phospholipase C beta 3)
- Pld2 (phospholipase D2)
- Ppp2ca (protein phosphatase 2 catalytic subunit alpha)
- Ppp2r1a (protein phosphatase 2 scaffold subunit A alpha)
- Prkca (protein kinase C, alpha)
- Prkcb (protein kinase C, beta)
- Prkcg (protein kinase C, gamma)
- Rab11a (RAB11a, member RAS oncogene family)
- Rab5a (RAB5A, member RAS oncogene family)
- Rab7a (RAB7A, member RAS oncogene family)
- Rac2 (Rac family small GTPase 2)
- Vasp (vasodilator-stimulated phosphoprotein)
